Organism: Mus musculus
Source: PathWhiz, Enrichment Map gene sets
Note: members projected from human orthologs

Genes (9):
- Cyba (cytochrome b-245, alpha polypeptide)
- Cybb (cytochrome b-245, beta polypeptide)
- Duox1 (dual oxidase 1)
- Duox2 (dual oxidase 2)
- Nox3 (NADPH oxidase 3)
- Nox4 (NADPH oxidase 4)
- Slc5a5 (solute carrier family 5 (sodium iodide symporter), member 5)
- Tg (thyroglobulin)
- Tpo (thyroid peroxidase)

Pathway: Thyroid Hormone Synthesis
Identifier: PW000693
